Disease: acute asthma
Species: Rattus norvegicus
Database: Rat Genome Database disease ontology annotations
Description: An asthma that is characterized by severe and sudden onset of increasing wheezing, airways closing, smooth muscle contraction, mucus plugging and lower airway edema that may be reversible upon treatment.
Identifier: DOID:0080810
Parent terms: is a asthma
Child terms with annotated genes: status asthmaticus (4)
Evidence codes: ISO sequence orthology

Genes annotated directly (2):
- Il1rl1 (interleukin 1 receptor-like 1): ISO PMID:19254249 | severity, ISO PMID:19254249
- Cysltr1 (cysteinyl leukotriene receptor 1): ISO PMID:19524426

Shown not to apply (1):
- Il1rl1 : no association, ISO PMID:19254249

Further genes annotated to more specific terms (4):
- Il5 (interleukin 5)
- Ifng (interferon gamma)
- Il1b (interleukin 1 beta)
- Mpo (myeloperoxidase)
